hsa-miR-4511
Homo sapiens, Harmonizome dataset TargetScan Predicted Nonconserved microRNA Targets

Link: http://www.targetscan.org/cgi-bin/targetscan/vert_70/targetscan.cgi?mirg=hsa-miR-4511
Set type: microRNA
Association: target gene-microRNA associations predicted using nonconserved miRNA seed sequences
Measurement: association by computational motif search

Genes (485):
ARL5B, ST3GAL6, ZSCAN2, FMNL2, PRMT6, CDY1B, AQR, KRTAP24-1, ANGEL2, NAP1L1, TOR1AIP2, BTG3, ARSJ, CA1, HAS2, PTGER2, HMCES, CYB5R4, LIPG, LRIT3, SCRN3, SERPINB13, CCDC93, HELLS, HDAC8,
NSD3, CDY1, MAN1A1, GIN1, CFHR1, MUC17, C6orf118, GTF2IRD2B, RAD1, MCOLN3, COL5A2, PLEKHA8, APPBP2, GTF2IRD2, AK7, NFXL1, ANKDD1A, DEFB132, STAP1, PLEKHG1, DCAF10, WRN, IKBIP, PCNP, UBASH3B,
HACD2, EXOC1, MPV17L, REST, ADORA3, NIN, PPP4R4, DARS1, ENY2, KIF1B, SFTA3, ORC5, TBC1D32, SNRPD1, DEPDC1, FAM241A, TAPT1, CRNKL1, NSD2, SCP2, FZD8, SUSD5, PLAGL1, FGFBP3, ZMAT2,
YEATS4, HS6ST2, B3GNT1, GNGT1, SIRT1, ANGPTL3, PLCXD2, PABPC4L, KRTAP4-8, S100A10, YTHDC2, DACH1, SERPINE2, SGSH, WASHC4, VWC2L, GRPEL2, BRF2, KDSR, SNRPE, RBAK-RBAKDN, ARL6, ASB5, SEL1L, PGC,
INSYN2A, PRDM6, ZNF253, SYT16, ZNF680, USP10, SLC18B1, ZMYM4, NOX1, KIF13A, FAABTP, VWA8, AHRR, EMC6, FANCD2, ZNF880, SLC16A9, SLC30A9, PPIE, NKAPD1, CSPG5, PON2, TXNDC9, ANKRD22, SP3,
SLC25A24, GIMAP1, CEP57, TEX35, LAT, RAB3B, DKK1, RUBCNL, RBKS, TFDP1, IL17D, TEP1, ATL3, RGS2, IL17A, LRRC7, RBM44, RGS13, KLHL2, KIAA1210, ZDHHC17, KDM3A, RBMXL1, DNMBP, UPF1,
ANGPT1, PWWP2A, CAMK2A, ZNF280D, SYF2, ANLN, PSMD8, LRP10, AGFG1, TSKU, LYRM2, ISCA1, KIF5C, CNOT11, HMGB2, SLC19A4P, ZNF721, NIPA2, VPS13B, SLC18A2, AKAIN1, VBP1, F8, TSEN2, SCN8A,
SYNCRIP, TMEM200A, NAA15, COX6C, TMX1, ZXDC, DTWD2, PLA2G12B, UBE2Q2, VANGL2, NRAS, PRKACB, CCL20, SAMD3, GRK3, MTA3, OPRK1, ZNF451, DKKL1, STYXL2, C8A, IARS1, CAPN2, GLUD2, ZNF660,
NSMAF, ERI2, SATB1, OR11A1, KANSL3, LATS2, ACTR3, PALLD, ZNF250, LAMA2, GYG1, TTC3, GABRA6, FMNL3, NCEH1, ERCC6L2, KCNQ5, DCLRE1B, BRWD3, CIMAP3, CDCA8, KIAA1143, LMNB1, ABCD2, EFCAB5,
SLC25A32, ATL1, ERGIC1, FRMD6, TMF1, BLOC1S6, RSPH10B, CCND2, GZMK, MACF1, MCU, TMEM186, DSCR4, PTPN20, LSM14A, VPS72, RSPH10B2, PTCHD1, TYW1, DKK3, TTN, ASPN, SATB2, AKAP11, RBMXL3,
KRTAP3-3, RFX7, ZNF586, RASIP1, CHRAC1, WDR5, CETN3, GCA, WDR45B, TRIM66, HOPX, SPOCK1, ZSCAN16, FOXO1, B3GALT1, LRATD2, MMP8, NR2C1, OXR1, PPM1B, HEPH, KRABD4, COMMD7, POLI, ACBD7,
MYH4, SRSF5, ALDH8A1, TBC1D24, FKBP1A, CT55, ZNF527, BLM, DHX40, LYSMD3, UTRN, CPSF2, FYTTD1, BTF3, KLF12, EPHA5, OR7D2, RAB10, RGS5, FLRT1, GHITM, TAF7, LMNB2, DYNC2LI1, TCAIM,
CYP51A1, LARP1B, NRG3, SNX16, ASB11, TCP10L2, DDX52, CLUL1, CYP2J2, MRPL33, AGK, RPL15, ORC2, HRG, PCDH7, GOLGA8A, OTUD4, DMD, ASAP1, HRH4, RPL22, POLR3F, ZFP28, SNCA, TENT2,
OOSP2, KAT6A, DNAJC6, HS3ST5, TUBE1, FTH1, CPE, HACD3, ADH5, CREM, PTK2, PAPSS2, LOC100505478, NUDT15, PSMA8, C12orf76, SOX17, ACADM, KRT27, ARMC1, PTPRQ, TRMT1L, CDR2, CCDC14, TRNT1,
FRMPD4, SCN7A, UBA52, HSCB, DERA, TEX19, ZNF776, UNC45B, OR12D3, MAPK1IP1L, ANKRD1, ASIC2, VAV2, CTSC, PEX12, NKX2-4, CDC7, TENT5D, CCDC152, LRRN1, HDAC11, ERAP2, SPOPL, FLACC1, DLEU7,
CORIN, RHOU, TAX1BP1, MERTK, TMCC3, SPCS1, ZKSCAN7, CRELD2, TAS2R7, RAD51AP1, PCDHB9, DCAF17, EIF4E1B, LTAP1, PXK, CCR3, SCAI, PCID2, PTCHD4, USP45, RP2, TC2N, CGA, KIF11, RFC1,
TYMS, LIN9, UHRF1, SMAD5, FBXO38, PIBF1, SAP130, RUFY3, LPAR3, FARP1, FOXJ2, KCNS2, URI1, FAM3C, CYP2C18, SLAMF6, AQP4, ZNF14, SAV1, POU5F1, PTPRK, ALDH1L2, ACAP2, ZNF468, KLHL8,
C8orf34, ZFYVE16, RSRC2, SUCLA2, PSAT1, FGD5, SLC17A2, PNMA8B, SMARCAD1, TOP2A, EPB41L2, RFK, EPB41L4A, COL19A1, ME2, CFAP97, PBDC1, CXCR4, RPL7L1, CNTN5, PHTF2, GON7, PCNX1, CKS2, DCAF8L1,
MPPED2, TCP10L, MAPK6, GLRA2, ESM1, MED14, PEX11A, FCHSD2, ERO1A, PNMA1, COG6, RET, BUB3, CAPN7, MPEG1, PERP, FUT4, POU5F1B, CHP1, SLC12A6, FADS2, METTL2A, MVB12B, SPON1, MTFR1,
TMEM267, CLTA, ARHGAP5, DYNC1I2, CENPF, ERV3-1, RAI14, CFAP65, CTNND1, SIKE1
